Transcription factor: Hlx (H2.0-like homeobox)
Species: Mus musculus
Database: TFLink, small- and large-scale evidence

Targets (2):
- Il12a (interleukin 12a)
- Il12b (interleukin 12b)
